# endodermal cell fate specification (GO:0001714)

Organism: Caenorhabditis elegans
Source: WormEnrichr library GO Biological Process 2018
Set type: genes annotated to a Gene Ontology biological process

Genes (17):
- med-2 (GATA-type domain-containing protein)
- mom-5 (Protein mom-5)
- mom-4 (Mitogen-activated protein kinase kinase kinase mom-4)
- med-1 (GATA-type domain-containing protein)
- src-1 (Tyrosine protein-kinase src-1)
- wrm-1 (Armadillo repeat-containing protein wrm-1)
- tap-1 (TGF-beta-activated kinase 1 and MAP3K7-binding protein 1)
- apr-1 (Adenomatous polyposis coli protein;Adenomatous polyposis coli protein-related protein 1)
- lit-1 (Serine/threonine kinase NLK)
- mig-5 (Segment polarity protein dishevelled homolog mig-5)
- end-3 (GATA-type domain-containing protein)
- end-1 (GATA-type domain-containing protein)
- dsh-2 (DiSHevelled related)
- mom-1 (Protein-serine O-palmitoleoyltransferase porcupine)
- skn-1 (BZIP domain-containing protein;Protein skinhead-1)
- mig-14 (Protein wntless homolog)
- mom-2 (Protein mom-2)
